SMITH-MCCORT DYSPLASIA 1
Homo sapiens, Enrichr library DisGeNET

Set type: genes associated with a disease
Resource: https://www.disgenet.org

Genes (20):
- MIR143 (microRNA 143)
- DYM (dymeclin)
- KLF4 (KLF transcription factor 4)
- TNF (tumor necrosis factor)
- PGR (progesterone receptor)
- COL15A1 (collagen type XV alpha 1 chain)
- MYOCD (myocardin)
- IL10 (interleukin 10)
- RUNX2 (RUNX family transcription factor 2)
- WTAP (WT1 associated protein)
- SRF (serum response factor)
- BMP2 (bone morphogenetic protein 2)
- TGFB1 (transforming growth factor beta 1)
- IL1B (interleukin 1 beta)
- IRF8 (interferon regulatory factor 8)
- APP (amyloid beta precursor protein)
- MYH11 (myosin heavy chain 11)
- CRABP2 (cellular retinoic acid binding protein 2)
- CFLAR (CASP8 and FADD like apoptosis regulator)
- RAB33B (RAB33B, member RAS oncogene family)
